Organism: Danio rerio
Source: ZFIN single-gene phenotypes, by affected structure or process
Aspect: biological process

Genes whose perturbation gives this phenotype (3):
- lamb1a (laminin subunit beta 1a): (decreased process quality) lamb1a<s804/s804>; s854Tg ZDB-PUB-130709-51
- mibp2 (muscle-specific beta 1 integrin binding protein 2): (disrupted) WT + MO1-mibp2 + MO2-mibp2 ZDB-PUB-100625-14
- col14a1a (collagen, type XIV, alpha 1a): (disrupted) WT + MO1-col14a1a ZDB-PUB-130125-10

Further genes annotated to more specific terms (1):
pxdn

Phenotype: basement membrane assembly
The aggregation, arrangement and bonding together of a set of components to form a basement membrane, a part of the extracellular region that consists of a thin layer of dense material found in various animal tissues interposed between the cells and the adjacent connective tissue.
Identifier: GO:0070831
Parent terms: is a basement membrane organization; is a extracellular matrix assembly
Child terms with annotated genes: basement membrane assembly involved in embryonic body morphogenesis (1)
